# chromo shadow domain binding

Organism: Canis lupus familiaris
Source: Gene Ontology annotations
Aspect: molecular function
Evidence codes: IEA electronic annotation

Binding to a chromo shadow domain, a protein domain that is distantly related, and found in association with, the chromo domain.

Genes annotated directly: enables, IEA (5):
CHAF1A, TRIM28, SP100, NIPBL, LBR

Identifier: GO:0070087
Synonyms: chromoshadow domain binding
Parent terms: is a protein domain specific binding
